bile acid binding
Homo sapiens, Harmonizome dataset GO Molecular Function Annotations 2015

Interacting selectively and non-covalently with bile acids, any of a group of steroid carboxylic acids occurring in bile. (Gene Ontology, GO_0032052)

Link: http://amigo.geneontology.org/amigo/term/GO:0032052
Set type: molecular function

Genes (8):
- AKR1C1 (aldo-keto reductase family 1 member C1)
- AKR1C2 (aldo-keto reductase family 1 member C2)
- FABP1 (fatty acid binding protein 1)
- NR1H4 (nuclear receptor subfamily 1 group H member 4)
- PLA2G1B (phospholipase A2 group IB)
- PYGL (glycogen phosphorylase L)
- STARD5 (StAR related lipid transfer domain containing 5)
- VDR (vitamin D receptor)
